hinge region between urothelial plaques of apical plasma membrane (GO:0120003)
Mus musculus, miEAA, GO Annotations indirect mature

microRNAs (1):
- mmu-miR-590-3p
